DNA-binding transcription repressor activity, RNA polymerase II-specific
Caenorhabditis elegans, Gene Ontology annotations

A DNA-binding transcription factor activity that represses or decreases the transcription of specific gene sets transcribed by RNA polymerase II.

Identifier: GO:0001227
Synonyms: RNA polymerase II transcription regulatory region sequence-specific DNA binding transcription factor activity involved in negative regulation of transcription; transcriptional repressor activity, RNA polymerase II transcription regulatory region sequence-specific DNA binding
Parent terms: is a DNA-binding transcription factor activity, RNA polymerase II-specific; is a DNA-binding transcription repressor activity
Aspect: molecular function
Evidence codes: IBA biological aspect of ancestor; IDA direct assay; IEA electronic annotation; IMP mutant phenotype

Genes annotated directly (5):
- ccct-1 (Coiled-coil and C2 domain-containing protein 1-like): enables, IEA
- blmp-1 (B lymphocyte-induced maturation protein 1 homolog): enables, IEA
- nhr-66 (Nuclear hormone receptor family member nhr-66): enables, IMP (has input mps-2) PMID:33259792
- pag-3 (Zinc finger protein GFI1 homolog pag-3): enables, IDA PMID:18005989
- lin-14 (Protein lin-14): enables, IMP (has input nlp-45) PMID:36977380

Genes annotated directly: enables, IBA (6):
- zfp-3 (C3H1-type domain-containing protein)
- ztf-27 (C2H2-type domain-containing protein)
- zgpa-1 (Zinc finger CCCH-type with G patch domain-containing protein)
- T26A8.4 (C3H1-type domain-containing protein)
- ztf-3 (C2H2-type domain-containing protein)
- egl-46 (Transcription factor egl-46)
